Organism: Homo sapiens
Source: miEAA, GO Annotations indirect mature

microRNAs (353):
hsa-miR-583, hsa-miR-32-5p, hsa-miR-148b-3p, hsa-miR-6780b-5p, hsa-miR-212-5p, hsa-miR-4707-5p, hsa-miR-654-5p, hsa-miR-1323, hsa-miR-6133, hsa-miR-6807-5p, hsa-miR-15a-3p, hsa-miR-4677-5p, hsa-miR-221-3p, hsa-miR-603, hsa-miR-6722-3p, hsa-miR-6809-3p, hsa-miR-4747-5p, hsa-miR-6846-5p, hsa-miR-3663-3p, hsa-miR-501-3p, hsa-miR-33a-5p, hsa-miR-6849-3p, hsa-miR-6817-3p, hsa-miR-548an, hsa-miR-5690,
hsa-miR-6769a-3p, hsa-miR-541-3p, hsa-miR-4469, hsa-miR-6792-3p, hsa-miR-200b-3p, hsa-miR-6887-5p, hsa-miR-204-5p, hsa-miR-761, hsa-miR-4478, hsa-miR-4284, hsa-miR-4725-3p, hsa-miR-506-5p, hsa-miR-124-3p, hsa-miR-193b-3p, hsa-miR-1277-5p, hsa-miR-760, hsa-miR-425-5p, hsa-miR-6885-5p, hsa-miR-4265, hsa-miR-6893-5p, hsa-miR-2116-5p, hsa-miR-29a-3p, hsa-miR-3180-5p, hsa-miR-377-3p, hsa-miR-26b-5p,
hsa-miR-6751-5p, hsa-miR-4656, hsa-miR-219b-3p, hsa-miR-133b, hsa-miR-1304-5p, hsa-miR-208b-3p, hsa-miR-4763-3p, hsa-miR-7160-5p, hsa-miR-3652, hsa-miR-208a-3p, hsa-miR-30e-3p, hsa-miR-23b-3p, hsa-miR-4430, hsa-miR-181d-5p, hsa-miR-6795-5p, hsa-miR-130b-3p, hsa-miR-548aj-3p, hsa-miR-4498, hsa-miR-3127-5p, hsa-miR-7162-3p, hsa-miR-4283, hsa-miR-4252, hsa-miR-1910-3p, hsa-miR-6769b-3p, hsa-miR-9500,
hsa-miR-9-5p, hsa-miR-4665-5p, hsa-miR-942-3p, hsa-miR-181b-5p, hsa-miR-3189-3p, hsa-miR-200c-3p, hsa-miR-6127, hsa-miR-130a-5p, hsa-miR-6828-3p, hsa-miR-4731-5p, hsa-miR-30c-5p, hsa-miR-650, hsa-miR-4446-3p, hsa-miR-92b-3p, hsa-miR-548aq-3p, hsa-miR-539-5p, hsa-miR-525-5p, hsa-miR-145-5p, hsa-miR-6754-5p, hsa-miR-548j-3p, hsa-miR-1908-5p, hsa-miR-6130, hsa-miR-4505, hsa-miR-1-3p, hsa-miR-4645-5p,
hsa-miR-30a-5p, hsa-miR-4749-5p, hsa-miR-5787, hsa-miR-130b-5p, hsa-miR-6875-5p, hsa-miR-7-5p, hsa-miR-3138, hsa-miR-4736, hsa-miR-6732-5p, hsa-miR-4649-3p, hsa-miR-3180, hsa-miR-3145-5p, hsa-miR-6499-3p, hsa-miR-5571-5p, hsa-miR-4681, hsa-miR-6516-5p, hsa-miR-8071, hsa-miR-203a-3p, hsa-miR-4510, hsa-miR-136-5p, hsa-miR-103b, hsa-miR-7111-3p, hsa-miR-3180-3p, hsa-miR-3157-5p, hsa-miR-222-3p,
hsa-miR-211-3p, hsa-miR-133a-3p, hsa-miR-1226-5p, hsa-miR-153-3p, hsa-miR-126-3p, hsa-miR-6768-5p, hsa-miR-4753-3p, hsa-miR-184, hsa-miR-493-3p, hsa-miR-548ah-3p, hsa-miR-6844, hsa-miR-27b-5p, hsa-miR-30e-5p, hsa-miR-93-5p, hsa-miR-4768-3p, hsa-miR-23a-3p, hsa-miR-6734-5p, hsa-miR-3148, hsa-miR-4804-5p, hsa-miR-155-5p, hsa-miR-1275, hsa-miR-4463, hsa-miR-17-3p, hsa-let-7b-5p, hsa-miR-6833-3p,
hsa-miR-5691, hsa-miR-6856-3p, hsa-miR-5695, hsa-miR-6749-3p, hsa-miR-143-3p, hsa-miR-4705, hsa-miR-544a, hsa-miR-4768-5p, hsa-miR-1915-3p, hsa-miR-4262, hsa-miR-4441, hsa-miR-6818-5p, hsa-miR-6864-5p, hsa-miR-302f, hsa-miR-4672, hsa-miR-429, hsa-miR-1470, hsa-miR-30a-3p, hsa-miR-373-5p, hsa-miR-6787-5p, hsa-miR-4695-5p, hsa-miR-1972, hsa-miR-92a-3p, hsa-miR-6802-3p, hsa-miR-6832-3p,
hsa-miR-657, hsa-miR-6769a-5p, hsa-miR-4455, hsa-miR-4492, hsa-miR-335-5p, hsa-miR-520a-5p, hsa-miR-4643, hsa-miR-7110-3p, hsa-miR-181c-5p, hsa-miR-30d-3p, hsa-miR-4720-3p, hsa-miR-4691-5p, hsa-miR-548x-3p, hsa-miR-23c, hsa-miR-6501-3p, hsa-miR-2115-5p, hsa-miR-371a-5p, hsa-miR-299-3p, hsa-miR-4529-5p, hsa-miR-3614-3p, hsa-miR-29c-3p, hsa-miR-561-5p, hsa-miR-4270, hsa-miR-6769b-5p, hsa-miR-6884-5p,
hsa-miR-1257, hsa-miR-4428, hsa-miR-6129, hsa-miR-6758-5p, hsa-miR-30b-5p, hsa-miR-6792-5p, hsa-miR-6085, hsa-miR-491-5p, hsa-miR-106b-5p, hsa-miR-6728-3p, hsa-miR-4667-3p, hsa-miR-558, hsa-miR-4706, hsa-miR-663a, hsa-miR-3196, hsa-miR-4257, hsa-miR-5088-5p, hsa-miR-4683, hsa-miR-148a-3p, hsa-miR-4432, hsa-miR-8485, hsa-miR-96-3p, hsa-miR-548ae-3p, hsa-miR-502-3p, hsa-miR-4639-3p,
hsa-miR-371b-5p, hsa-miR-200a-3p, hsa-miR-6805-5p, hsa-miR-3202, hsa-miR-3187-3p, hsa-miR-6830-5p, hsa-miR-326, hsa-miR-6511a-5p, hsa-miR-4271, hsa-miR-762, hsa-miR-6764-5p, hsa-miR-372-5p, hsa-miR-5692a, hsa-miR-2467-3p, hsa-miR-6845-3p, hsa-miR-616-5p, hsa-miR-6816-5p, hsa-miR-185-3p, hsa-miR-4296, hsa-miR-1827, hsa-miR-6813-5p, hsa-miR-24-3p, hsa-miR-4685-5p, hsa-miR-6784-3p, hsa-miR-6805-3p,
hsa-miR-133a-5p, hsa-miR-4520-3p, hsa-miR-3678-3p, hsa-miR-877-3p, hsa-miR-548am-3p, hsa-miR-3619-5p, hsa-miR-6803-5p, hsa-miR-4723-3p, hsa-miR-4287, hsa-miR-6808-5p, hsa-miR-3126-5p, hsa-miR-1909-3p, hsa-miR-181a-5p, hsa-miR-4668-3p, hsa-miR-328-5p, hsa-miR-136-3p, hsa-miR-4722-5p, hsa-miR-6867-5p, hsa-miR-214-3p, hsa-miR-3665, hsa-miR-6856-5p, hsa-miR-432-5p, hsa-miR-642a-3p, hsa-miR-548o-3p, hsa-miR-3613-3p,
hsa-miR-3919, hsa-miR-211-5p, hsa-miR-331-3p, hsa-miR-6837-5p, hsa-miR-3929, hsa-miR-6746-3p, hsa-miR-4770, hsa-miR-3194-3p, hsa-miR-152-3p, hsa-miR-6124, hsa-miR-190a-3p, hsa-miR-1273h-3p, hsa-miR-4533, hsa-miR-3612, hsa-miR-342-3p, hsa-miR-512-5p, hsa-miR-486-3p, hsa-miR-4685-3p, hsa-miR-5003-5p, hsa-miR-6834-5p, hsa-miR-7113-5p, hsa-miR-138-1-3p, hsa-miR-6875-3p, hsa-miR-519d-5p, hsa-miR-767-3p,
hsa-miR-6721-5p, hsa-miR-3664-3p, hsa-miR-520a-3p, hsa-miR-30d-5p, hsa-miR-4433a-3p, hsa-miR-6873-3p, hsa-miR-98-5p, hsa-miR-2110, hsa-miR-29b-3p, hsa-miR-5092, hsa-miR-7150, hsa-miR-6862-3p, hsa-miR-6840-3p, hsa-miR-4635, hsa-miR-1207-5p, hsa-miR-1247-3p, hsa-miR-3691-3p, hsa-miR-5011-5p, hsa-miR-186-5p, hsa-miR-8087, hsa-miR-6086, hsa-miR-8080, hsa-miR-6074, hsa-miR-584-3p, hsa-miR-510-5p,
hsa-miR-5689, hsa-miR-485-5p, hsa-miR-615-5p, hsa-miR-6881-3p, hsa-miR-499a-5p, hsa-miR-7109-5p, hsa-miR-455-3p, hsa-miR-22-5p, hsa-miR-4322, hsa-miR-4489, hsa-miR-665, hsa-miR-875-3p, hsa-miR-940, hsa-miR-448, hsa-miR-5196-5p, hsa-miR-5001-5p, hsa-miR-5008-5p, hsa-miR-6848-5p, hsa-miR-6801-5p, hsa-miR-377-5p, hsa-miR-6888-5p, hsa-miR-4673, hsa-miR-3183, hsa-miR-6088, hsa-miR-5694,
hsa-miR-642b-3p, hsa-miR-6780a-3p, hsa-miR-4717-3p

microRNA set: podosome (GO:0002102)
